# TEAD3 (TEA domain transcription factor 3)

Organism: Homo sapiens
Source: ChEA3 tissue library, heart
Content: genes co-expressed with the factor in samples of this tissue

Co-expressed genes (300):
MLLT1, ZNF512B, CSNK1D, CRTC1, BCAR1, ERF, PAK4, SCAF1, AGPAT1, AGAP3, RARA, STRN4, B4GALT3, ZC3H3, SUPT5H, SLC25A5, PACS1, WDR6, DDR1, TTYH3, VARS2, PGAP6, MARK4, CIC, SF3A2,
RUSF1, AP2A2, FBXL12, PUF60, NISCH, PTDSS2, CUTA, PIGS, MED15, TNPO2, SEC24C, EDC3, FAAP100, NRSN2, RING1, SLC25A6, MLST8, PTOV1, REXO1, PGAP3, TRAF7, GNB2, TADA3, ZNF580, ATG4B,
PRRC2A, CHERP, ANAPC2, RAB40C, RAVER1, TAF6, SOX12, LRRC41, MGRN1, RHOT2, TMEM94, NAT14, GTF2H4, PPP6R1, DXO, PIK3R2, GIPC1, NCKAP5L, SH3GLB2, TELO2, LRCH4, NKIRAS2, BAG6, CENPT, DEAF1,
SMARCD3, ATXN7L3, KMT2B, GPS1, ABHD12, PRXL2B, SZRD1, SREBF2, ANXA6, ARMCX6, NT5DC2, IFI27L1, ADAMTS13, PEMT, PYGO2, SMARCB1, PCED1A, POLDIP3, MED29, SIN3B, FAM32A, RPL29, TAB1, INPPL1, RFNG,
FOXP4, CHMP1A, CYTH2, ARF1, MAP2K2, UBA1, SCRIB, PTPN23, DPM2, PNKP, SPATC1L, XKR8, RTL8A, PRKAR1B, SSBP4, MBD1, NECTIN2, AAMP, TMEM240, HPS1, SAMD10, FBXO46, LRRC75B, MAPK7, TOP3B,
AKAP17A, CADM4, APH1A, BAK1, SGSM3, KIFC2, COASY, PTMS, MATCAP1, MVB12A, SETD1A, CCAR2, INTS15, RHBDL1, MAPK8IP3, ZFPM1, RAI1, PRR14, CBX8, ZDHHC8, GDI1, CANT1, SLC12A9, RBM42, EXOC7,
SH2B1, PJA1, TRPC4AP, PNMA1, POLL, SDC3, PIGQ, SMPD4, ERBB2, ITPA, SPPL3, BACC1, CCDC97, PSMD3, SLC26A11, DHX30, BAP1, OTUB1, TBC1D10B, TRMT2A, C1orf159, RHBDD2, LDB1, YKT6, AAR2,
ARHGAP39, WDR45B, ERI3, BCAM, ERCC3, GRINA, KLHDC3, TNK2, PACS2, HDGF, TMEM9, INTS1, PHRF1, FGD1, TBC1D13, TRIR, GIT1, POLD2, PPP2R5D, LRFN4, ARHGDIA, EIF4EBP1, COX6A1, MTCH1, NUP62,
ARF5, B4GALT2, DDX49, MAP1S, FBXW9, STARD3, ZBTB22, KDELR1, GET4, ADCK5, MTG1, PLXNA1, EIF3G, NT5C3B, ZNF598, DRG2, CAMKK1, AGRN, TAF6L, AHDC1, IGHMBP2, NPEPL1, TM9SF4, STX5, R3HDM4,
DOT1L, MAP2K7, SRF, DBN1, XAB2, ACTR1A, NFKBIL1, RPL18, PFKP, GORASP1, GAK, ZBTB48, GGT7, RIC8A, PRR5, SNX12, RABL6, TCEA2, ZFPL1, MED25, UNK, ATP6AP1, PGLS, TRABD, RPUSD1,
EFEMP2, ZBTB12, TPD52L2, CD2BP2, KLF16, QARS, ARHGAP23, PCGF2, NAA40, CIAPIN1, WDR18, KLHDC8B, ARL16, SLC75A1, COQ8B, LRRC14, ZNF777, FHIP1B, MUS81, H1-0, ANO8, C8orf33, CMTM3, LZTR1, INKA1,
MED24, KAT2A, RAB11FIP3, NT5C, SGSH, PAF1, B3GAT3, PLD3, CNOT3, XPNPEP1, TMEM86B, TESK1, MED22, EIF4H, AGER, ARRDC1, ADAT3, RTL8C, RNPS1, CPSF1, PRPF19, TUBG2, ZNF408, DNAL4, DLG4
